Organism: Bos taurus
Source: Gene Ontology annotations
Aspect: biological process
Evidence codes: IBA biological aspect of ancestor; IEA electronic annotation; ISS sequence or structural similarity

Genes annotated directly (6):
- CRYM (crystallin mu): involved in, IEA
- AASS (aminoadipate-semialdehyde synthase): involved in, IEA; ISS; IBA
- ALDH7A1 (aldehyde dehydrogenase 7 family member A1): involved in, ISS
- PIPOX (pipecolic acid and sarcosine oxidase): involved in, IBA; IEA
- DLD (dihydrolipoamide dehydrogenase): involved in, IEA
- GCDH (glutaryl-CoA dehydrogenase): involved in, IEA

GO term: L-lysine catabolic process
The chemical reactions and pathways resulting in the breakdown of L-lysine.
Identifier: GO:0019477
Synonyms: L-lysine breakdown; L-lysine catabolism; L-lysine degradation
Parent terms: is a amino acid catabolic process; is a proteinogenic amino acid catabolic process
